Phenotype: monopolar actin cortical patch localization during vegetative growth
Species: Schizosaccharomyces pombe
Database: PomBase single-locus phenotype annotations
Description: A physical cellular phenotype observed in the vegetative growth phase of the life cycle in which actin cortical patches are localized to only one end of a cell.
Identifier: FYPO:0001019
Synonyms: monopolar actin cortical patch localisation during vegetative growth; monopolar actin patch localization during vegetative growth; monopolar F-actin patch localization during vegetative growth
Parent terms: is a mislocalized actin cortical patches during vegetative growth
Child terms with annotated genes: monopolar actin cortical patch localization to old end (6); monopolar actin cortical patch localization to either end (2); monopolar actin cortical patch localization to new end (1)

Genes whose perturbation gives this phenotype (14):
- syt22 (guanyl-nucleotide exchange factor): syt22delta (deletion, microscopy) PMID:19431238
- mob2 (protein kinase activator Mob2): mob2+ (wild_type, Knockdown, microscopy) PMID:12456722
- smn1 (SMN complex subunit Smn1/Gem1): tdSMN (fusion_or_chimera, Not assayed or wild type, microscopy) PMID:31927482
- end4 (clathrin adaptor End4): end4-R1093G (amino_acid_mutation, Not assayed or wild type, microscopy) PMID:15827087; end4delta-talin (partial_amino_acid_deletion, Not assayed or wild type, microscopy) PMID:15827087; end4delta (deletion, microscopy) PMID:15827087
- tea4 (tip elongation aberrant protein Tea4): tea4delta (deletion, microscopy) PMID:15809031; tea4delta (deletion, cell growth assay) PMID:15936270
- fim1 (fimbrin): fim1delta (deletion, microscopy) PMID:11294907
- ssp1 (calcium/calmodulin-dependent (CaMKK) protein kinase Ssp1): ssp1delta (deletion, microscopy) PMID:26575035
- arf6 (ADP-ribosylation factor-like protein Arf6): arf6delta (deletion, microscopy) PMID:18060866
- ucp3 (GTPase-activating protein Ucp3): ucp3+ (wild_type, Overexpression, microscopy) PMID:21107719
- shk1 (PAK-like kinase Shk1): orb2-34 (unknown, Not assayed or wild type, microscopy) PMID:9636183
- btn1 (battenin CLN3 family protein): btn1delta (deletion, microscopy) PMID:18346214
- eng2 (endo-1,3(4)-beta-glucanase): eng2+ (wild_type, Overexpression, microscopy) PMID:25040903
- tor1 (TORC2 serine/threonine protein kinase Tor1): tor1-L2045D (amino_acid_mutation, Not assayed or wild type, microscopy) PMID:22645648
- tea1 (cell end marker Tea1): tea1delta (deletion, microscopy) PMID:17085965

Further genes annotated to more specific terms (5):
- cdc10 (DNA-binding transcription factor, MBF transcription factor complex subunit Cdc10)
- cwg2 (geranylgeranyltransferase type 1 beta subunit Cwg2)
- pom1 (DYRK family cell polarity protein kinase Pom1)
- rgf1 (RhoGEF family guanine nucleotide exchange factor Rgf1)
- tbf1 (DNA-binding factor Trf1)
